Organism: Homo sapiens
Source: TransmiR v3, ChIP-seq

Level 1: binding at a predicted promoter (1):
hsa-mir-12136

Transcription factor: PHF13 (PHD finger protein 13)
